# Thoc5 (THO complex 5)

Organism: Mus musculus
Source: TFLink, small- and large-scale evidence

Targets (6):
- Amdhd2 (amidohydrolase domain containing 2)
- Gm10720
- Gm10801
- Mfsd1 (major facilitator superfamily domain containing 1)
- Washc2 (WASH complex subunit 2)
- Zmym6 (zinc finger, MYM-type 6)
